Organism: Homo sapiens
Source: Enrichr library GO Molecular Function 2026
Set type: genes annotated to a Gene Ontology molecular function
Resource: http://www.geneontology.org/

Genes (68):
PKD1L3 NALCN TRPM5 CALHM6 PKD2L1 ANXA6 VDAC1 CALHM5 DCD MCUB SLC6A4 CNGA3 CALHM1 TMC4 TMC5 CHRNA4 TRPV2 P2RX2 TMC1 ZACN TMEM63B CHRNB4 CNGB1 MCOLN3 GRIN1
PKD1 SCNN1G TRPV4 CHRNA3 UNC80 MCOLN1 CCT8L2 KCNK3 LRRC8A VDAC2 P2RX5 CHRNA5 CALHM4 TMC3 TRPM2 ANO6 TRPC6 TMEM120B CHRNB2 TMC2 TMC8 KCNA3 CHRNB1 CALHM3 CALHM2
TRPC1 PKD2 GABRB1 CACNA1H VDAC3 PIEZO1 PANX1 TMC7 GRIN3B TMEM63A CHRNA7 TMEM120A TRPC4 P2RX1 TRPM3 KCNK15 TMC6 AQP6

Gene set: Monoatomic Ion Channel Activity (GO:0005216)
